GeneRIF Biological Term Annotations
Organism: Homo sapiens
Source: Harmonizome
Statements describing functions of genes distilled from biomedical publications

factorfviia: F3, F7
naphthalimides: ATM, CHEK2
deathreview: CST3, GAPDH, SNCA, SYVN1
deficiencyinduced: ATP7B, BID, MC1R, MIR21, NOS3
lipidloaded: LRP1, PLAU
cancerracgap1: MCRS1, RACGAP1
motiffbox: AR, MAGEA11
factormet: HGF, HPN, MET
leukemiareview: IDH1, IDH2, MEN1, TCL1A
vulgarisigg: DSG1, DSG3
lymphomaspecific: RHOA, TET2
potentialdependent: PRKN, PINK1
earlywarning: TP53, VRK1
processesthrough: BIRC3, TRAF2
factoralphadependent: ADORA2B, NT5E, SFTPA1
ivcd: ALG2, DPF2, NPPB
purpuratus: TSC1, TSC2
membranelocated: RHO, STIM1
replicationcheckpoint: ATR, TICRR
factoralphaelicited: MAPK8, NCSTN, PSEN1, TNF
membraneanchoring: EGFR, MVB12B
ivstimulated: AGT, MAS1, MAS1L, MRGPRD, MRGPRX2
macrophagemicroglia: CCL2, CCL7
signalingindependent: RHOA, TGFB1, TGFBR1
activityreducing: DNASE1L1, GALC
transporterdat: COMT, SLC6A3
apparatuser: STAT5A, STAT5B
auratpx2: AURKA, TPX2
proteinaceous: GET3, CPB2, ELAC2, LRRC45, TARDBP
ear1: NFKB1, NR1D1
